Gene set: Memory B Cell, Kappa Light Chain CL0000787
Species: Homo sapiens
Database: Enrichr library Azimuth Cell Types 2021
Set type: marker genes of a cell type
Resource: https://azimuth.hubmapconsortium.org/

Genes (9):
BANK1, CD79A, IGKC, LINC00926, LINC01781, MS4A1, RALGPS2, SSPN, TNFRSF13C
